Neuroepithelioma
Homo sapiens, Enrichr library Rare Diseases AutoRIF Gene Lists

Set type: genes associated with a disease
Resource: https://amp.pharm.mssm.edu/geneshot/

Genes (145):
FLI1 CPM FHL1 TIAM1 C2 NGF RHOA CYP2E1 IARS1 RELA PDGFB CGN BCL2L1 MYOD1 SCARB1 ADRA2A SCG5 ADRB1 MYB C7 CEACAM5 FLT3 POLE STAM SKI
DRD5 CD34 GRP CFHR1 INA HLA-A STK38 PPP1R1B INS C5 PI3 DSP EPHB1 THY1 ADM FGF2 APOA1 BCR GAN MKI67 WT1 SP1 EPHB2 TYR DRD1
STAT3 GRB2 ERBB2 CXCR4 EBP CDC42 DUSP26 BAD SMS LPA CLDN1 BAX NDRG1 ADRB2 PAX3 BCAT1 RET HPRT1 ERBB3 NPY VIP NRG1 GFAP FLG EWSR1
SRC CD99 DDX1 NET1 MYC MCF2 NOS1 IL6 BOLL RHO C3 EPHA5 ECT2 PCSK9 CDC25A MYCN GDNF EGFR MAP2K1 CA2 CREM KIN TAC1 TDO2 FHL3
RAC1 MAP2K2 PTK2 KIT IGF1R AKT1 CASP9 ETS1 NMB CASP8 MTR REN ADORA1 MARS1 CD81 CDKN1A CD3D C6 HGF POMC MAOA PRPH ARHGEF1 CDC25C ERBB4
OCLN RTN1 DCC LPL CHAT EGF APP BCL2 CXCL12 CCK TF NOSIP LIF TTPA CASP3 NGFR PROK2 CREB1 FURIN FES
